Pathway: Pyruvate Dehydrogenase Deficiency (E2)
Species: Rattus norvegicus
Database: SMPDB, Enrichment Map gene sets
Identifier: SMP0000551
Note: members projected from human orthologs

Genes (20):
Aco2 Cs Dhtkd1 Dlat Dld Dlst Fh Idh3a Idh3b Idh3g Mdh1 Mpc1 Pc Pdhb Sdha Sdhb Sdhc Sdhd Suclg1 Suclg2
